# lateral meningocele syndrome

Organism: Homo sapiens
Source: DISEASES (Jensen lab), knowledge channel; confidence from 1 to 5

A syndrome characterized by facial anomalies, hyperextensibility, hypotonia, and meningocele-related neurologic dysfunction that has material basis in heterozygous mutation in the NOTCH3 gene on chromosome 19p13.12.

Genes annotated directly (1):
- NOTCH3 (notch receptor 3): confidence 5, MedlinePlus

Identifier: DOID:0111343
Synonyms: Lehman syndrome; LMNS; LMS
Parent terms: is a autosomal dominant disease; is a meningocele; is a syndrome; is a Multiple Abnormalities
